Organism: Homo sapiens
Source: Rat Genome Database disease ontology annotations
Evidence codes: IAGP association of genotype and phenotype

Genes annotated directly (1):
- COL2A1 (collagen type II alpha 1 chain): IAGP from OMIM; IAGP from ClinVar PMID:12429249; IAGP from ClinVar PMID:15054848; 9 more

Disease: spondyloepiphyseal dysplasia Stanescu type
A spondyloepiphyseal dysplasia characterized by accumulation of glycoprotein in chondrocytes, progressive joint contracture with premature degenerative joint disease, generalized platyspondyly, hypoplastic pelvis, epiphyseal flattening with metaphyseal splaying of the long bones, and enlarged phalangeal epimetaphyses of the hands that has material basis in heterozygous mutation in COL2A1 on chromosome 12q13.11.
Identifier: DOID:0112281
Synonyms: SED, Stanescu type; SEDSTN; Stanescu type of spondyloepiphyseal dysplasia
Parent terms: is a autosomal dominant disease; is a spondyloepiphyseal dysplasia
